zygote asymmetric cell division
Rattus norvegicus, Gene Ontology annotations

The division of the zygote into two daughter cells that will adopt developmentally distinct potentials.

Identifier: GO:0010070
Parent terms: is a asymmetric cell division
Aspect: biological process
Evidence codes: IEA electronic annotation; ISO sequence orthology; ISS sequence or structural similarity

Genes annotated directly (2):
- Dicer1 (dicer 1 ribonuclease III): acts upstream of or within, ISO
- Rgs14 (regulator of G-protein signaling 14): involved in, ISS; IEA; ISO
